FABP7 (Homo sapiens): relations recorded in curated interaction databases

FABP7 interacts with AKR1B1 (BioGRID) [PMID 26344197]; DMWD (IntAct) [PMID 32814053]; GPR37 (IntAct) [PMID 32814053]; GRN (IntAct) [PMID 32814053]; HINT1 (BioGRID) [PMID 26344197]; KIF1B (IntAct) [PMID 32814053]; MAPT (IntAct) [PMID 35063084]; PEMT (BioGRID) [PMID 33961781]; PPIL3 (BioGRID) [PMID 26344197]; PRNP (IntAct/BioGRID) [PMID 29791485]; RNF11 (IntAct) [PMID 32814053]; RNF123 (BioGRID) [PMID 29676528]; RPN2 (BioGRID) [PMID 36168628]; SNCA (BioGRID) [PMID 36634849]; SOD1 (BioGRID) [PMID 26344197]; SPRED1 (IntAct) [PMID 32814053]; TAGLN (BioGRID) [PMID 26344197]; TAGLN2 (BioGRID) [PMID 26344197]; TAGLN3 (BioGRID) [PMID 26344197]; TKT (BioGRID) [PMID 26344197]; TKTL2 (BioGRID) [PMID 26344197]; TNS2 (IntAct/BioGRID) [PMID 25814554]; TRIM67 (BioGRID) [PMID 36215168]; WFS1 (IntAct) [PMID 32814053].